GO term: outer membrane
Species: Rattus norvegicus
Database: Gene Ontology annotations
Description: The external membrane of Gram-negative bacteria or certain organelles such as mitochondria and chloroplasts; freely permeable to most ions and metabolites.
Identifier: GO:0019867
Parent terms: is a membrane
Child terms with annotated genes: organelle outer membrane (247)
Aspect: cellular component
Evidence codes: IEA electronic annotation

Genes annotated directly (1):
- Samm50 (SAMM50 sorting and assembly machinery component): located in, IEA

Further genes annotated to more specific terms (246):
AABR07001519.1, AABR07051831.1, Abcb6, Acacb, Acsl1, Acsl3, Acsl4, Acsl5, Acsl6, Agpat4, Agtr1a, Aifm2, Akap1, Angel1, Armc1, Armc10, Armc12, Armcx1, Armcx2, Armcx3, Armcx6, Asl, Ass1, Atad1, Atf2,
Bad, Bak1, Bax, Bcl2, Bcl2a1, Bcl2l1, Bcl2l10, Bcl2l2, Becn1, Bid, Bnip1, Bnip3, Bnip3l, Bok, C8h11orf65, Capn10, Ccdc127, Chdh, Cisd1, Cisd2, Clic4, Clmn, Cnp, Cnr1, Coasy,
Cox14, Cpt1a, Cpt1b, Cptp, Cyb5b, Cyb5r3, Dao, Dele1, Dhcr7, Dmd, Dmpk, Dnajc11, Dnm1l, Emd, Eno1, ENSRNOG00000064148, ENSRNOG00000066670, Epha4, Exd2, Fbxl4, Fis1, Foxo3, Fundc1, Fundc2, Fundc2b,
Gck, Gdap1, Ghrhr, Gja1, Gk, Gk2, Gpam, Gpat2, Gpr35, Grk2, Gykl1, Hadhb, Hax1, Hk1, Hk2, Hk3, Hkdc1, Itpr3, Itprip, Kash5, Kmo, Letmd1, Lpin1, Lrpprc, Lrrk2,
Ltc4s, Maoa, Maob, Mapkap1, Marchf5, Mavs, Mcl1, Mff, Mfn1, Mfn2, Mgarp, Mgst1, Mgst3, Mgst3l1, Mief1, Mief2, Miga1, Miga2, Mims2, Misfa, Mlxip, Moap1, Msto1, Mt3, Mtarc2,
Mtch1, Mtch2, Mtfr1l, Mtor, Mtx1, Mtx2, Mtx3, Mul1, Myo19, Myoc, Nav3, Neu4, Nipsnap2, Nlrx1, Nme1, Nme3, Nme4, Nos1, Nucb2, Nutf2, Nutf2l1, Opa1, Pde2a, Pebp1, Pgam5,
Pgrmc1, Phb1, Phb2, Pi4kb, Pigbos1, Pink1, Pla2g2a, Pld6, Plec, Ppp1cc, Ppp1r15a, Ppp2r2b, Pptc7, Prkn, Prnp, Psen1, Ptgs2, Ptrh2, Qtrt1, Qtrt2, Rab11fip3, Rab11fip5, Retsat, Rhot1, Rhot2,
Rmdn3, Rnf135, Rnf185, Rps6kb1, Rsad2, Rtn4ip1, Sarm1, Serac1, Sfxn2, Sh3glb1, Sigmar1, Slc11a2, Slc22a3, Slc25a4, Slc25a46, Slc25a47, Slc44a1, Slc44a2, Slc8a3, Smim26, Smpd4, Snca, Snn, Sox10, Spart,
Spata18, Spata19, Spire1, Star, Stard7, Sting1, Stmp1, Syne1, Syne2, Syne3, Syne4, Synj2bp, Tafazzin, Tigar, Tmem109, Tmem53, Tomm20, Tomm20l, Tomm22, Tomm34, Tomm40, Tomm40l, Tomm7, Tomm70, Trabd,
Traf3ip3, Trappc2, Trim14, Tspo, Tspo2, Uba52l1, Ubb, Ubc, Ufl1, Ugt2b34l1, Usp30, Vamp1, Vat1, Vdac1, Vdac2, Vdac3, Vps13a, Vps13c, Vps13d, Wasf1, Znfx1
